GO term: DNA-binding transcription repressor activity, RNA polymerase II-specific
Species: Mus musculus
Database: Gene Ontology annotations
Description: A DNA-binding transcription factor activity that represses or decreases the transcription of specific gene sets transcribed by RNA polymerase II.
Identifier: GO:0001227
Synonyms: RNA polymerase II transcription regulatory region sequence-specific DNA binding transcription factor activity involved in negative regulation of transcription; transcriptional repressor activity, RNA polymerase II transcription regulatory region sequence-specific DNA binding
Parent terms: is a DNA-binding transcription factor activity, RNA polymerase II-specific; is a DNA-binding transcription repressor activity
Aspect: molecular function
Evidence codes: IBA biological aspect of ancestor; IC inferred by curator; IDA direct assay; IEA electronic annotation; IGI genetic interaction; IMP mutant phenotype; ISO sequence orthology; ISS sequence or structural similarity

Genes annotated directly (137):
- Nfkb1 (nuclear factor of kappa light polypeptide gene enhancer in B cells 1, p105): enables, ISO; IEA
- Osr2 (odd-skipped related 2): enables, IDA PMID:15670784
- Hhex (hematopoietically expressed homeobox): enables, IDA PMID:16764824; IEA; ISO
- E2f7 (E2F transcription factor 7): enables, IDA PMID:12893818
- Ovol2 (ovo like zinc finger 2): enables, IDA (has input Smad4) PMID:28455959
- Foxa2 (forkhead box A2): enables, IDA PMID:11875061
- Msc (musculin): enables, IDA PMID:9892671; IMP PMID:9892671
- Zbtb7a (zinc finger and BTB domain containing 7a): enables, IDA PMID:15337766
- Nanog (Nanog homeobox): enables, IMP PMID:22988117
- Heyl (hairy/enhancer-of-split related with YRPW motif-like): enables, IDA PMID:16199874; ISS; IEA
- Foxp1 (forkhead box P1): enables, IC; IDA (has input Scgb1a1) PMID:11358962; IBA; IEA
- Nkx6-1 (NK6 homeobox 1): enables, ISO; IEA
- Snai1 (snail family zinc finger 1): enables, IDA PMID:12917416; IDA (has input Hnf1b) PMID:17093497; IBA; IEA; 1 more
- Foxr1 (forkhead box R1): enables, ISS; ISO
- Ascl5 (achaete-scute family bHLH transcription factor 5): enables, IMP (has input Cdh1; occurs in ameloblast) PMID:30426815; IEA
- Msx2 (msh homeobox 2): enables, IDA PMID:20843790; IDA PMID:8861098; IMP PMID:8861098
- E2f6 (E2F transcription factor 6): contributes to, IEA; ISO | enables, IDA PMID:18667754
- Klf3 (Kruppel-like transcription factor 3 (basic)): enables, IC; IEA
- Sox13 (SRY (sex determining region Y)-box 13): enables, ISS; IEA
- Pou4f2 (POU domain, class 4, transcription factor 2): enables, IDA PMID:8670054
- Mkx (mohawk homeobox): enables, IDA PMID:22923612; IMP PMID:22923612
- Bach1 (BTB and CNC homology 1, basic leucine zipper transcription factor 1): enables, IDA PMID:8887638; ISS; IEA; ISO
- Sp3 (trans-acting transcription factor 3): enables, IDA PMID:17130167; ISO
- Mlxipl (MLX interacting protein-like): enables, IDA PMID:11230181
- Mxd3 (Max dimerization protein 3): contributes to, IDA PMID:8521822; IMP PMID:8521822
- Glis1 (GLIS family zinc finger 1): enables, IDA PMID:12042312; IEA
- Glis2 (GLIS family zinc finger 2): enables, IDA PMID:21127075
- Gsc (goosecoid homeobox): enables, IDA (has input Gsc) PMID:9417125
- Hoxb8 (homeobox B8): enables, IC; IDA (has input NCBI_Gene:81633) PMID:15886193
- Cebpb (CCAAT/enhancer binding protein beta): enables, ISO; IEA; ISS PMID:15308669
- Esrra (estrogen related receptor, alpha): enables, IDA PMID:18234909
- Foxo1 (forkhead box O1): enables, IDA (has input Pdx1) PMID:12219087; IDA (occurs in gastrocnemius muscle; has input Ostn) PMID:17950246; IGI with Foxo3 (occurs in neuroblast (sensu Vertebrata); has input Aspm) PMID:19896444; IDA (has input Pdx1) PMID:27457971
- Jdp2 (Jun dimerization protein 2): enables, IDA PMID:11231009; IEA; ISO
- Sp5 (trans-acting transcription factor 5): enables, IC; IDA PMID:17090534
- Zbtb14 (zinc finger and BTB domain containing 14): enables, IDA (has input Myc) PMID:8367294; IBA
- Foxo3 (forkhead box O3): enables, IGI with Foxo1 (occurs in neuroblast (sensu Vertebrata); has input Aspm) PMID:19896444; IEA; ISO
- Hes1 (hes family bHLH transcription factor 1): enables, IDA PMID:10851137; IDA PMID:21259317; IEA
- Irx6 (Iroquois homeobox 6): enables, IDA (has input Vsx1) PMID:23172916; IDA (has input Tacr3) PMID:23172916
- Fezf2 (Fez family zinc finger 2): enables, IDA (has input Gad1) PMID:24997765; IEA
- Zeb1 (zinc finger E-box binding homeobox 1): enables, IDA (occurs in keratinocyte; has input Ctnna1) PMID:24735878; IEA; ISO
- Rest (RE1-silencing transcription factor): enables, IDA PMID:17130167; IBA; ISO; IEA
- Ppard (peroxisome proliferator activator receptor delta): enables, IDA (has input RNAcentral:URS000065726F_10090) PMID:20445066; IBA
- Foxs1 (forkhead box S1): enables, IDA PMID:18288644
- Nr2c1 (nuclear receptor subfamily 2, group C, member 1): enables, IDA PMID:9369481
- Arx (aristaless related homeobox): enables, IDA PMID:15930104; IEA; ISO
- Fezf1 (Fez family zinc finger 1): enables, IMP PMID:20431123; IEA
- Pura (purine rich element binding protein A): enables, IDA (has input Myh6; occurs in cardiac muscle cell) PMID:12933792; IEA
- Rela (Rela proto-oncogene, NFKB subunit): enables, IDA (has input Myocd) PMID:25152367; IEA; ISO
- Foxp4 (forkhead box P4): enables, IDA PMID:14701752; IMP PMID:14701752; IBA; IEA
- Nfatc1 (nuclear factor of activated T cells, cytoplasmic, calcineurin dependent 1): enables, IDA (occurs in slow muscle cell; has input Tnni2) PMID:18408153
- Cux2 (cut-like homeobox 2): enables, IDA PMID:15656993
- Pou4f1 (POU domain, class 4, transcription factor 1): enables, IGI with UniProtKB:O15350 (has input Bax; has input Cdkn1a) PMID:18421303
- Nfatc4 (nuclear factor of activated T cells, cytoplasmic, calcineurin dependent 4): enables, IDA PMID:16644691; IEA; ISO
- Hes7 (hes family bHLH transcription factor 7): enables, IC; IEA
- Prdm12 (PR domain containing 12): enables, IMP PMID:30917305
- Nkx3-2 (NK3 homeobox 2): enables, IDA PMID:15703179
- Dmbx1 (diencephalon/mesencephalon homeobox 1): enables, IDA PMID:15890343
- Myt1l (myelin transcription factor 1-like): enables, IDA PMID:28379941
- Cc2d1b (coiled-coil and C2 domain containing 1B): enables, IDA (has input Htr1a) PMID:21155902; IEA
- Pax6 (paired box 6): enables, IDA (has input Cdk6) PMID:23622063
- Mxd4 (Max dimerization protein 4): contributes to, IDA PMID:8521822; IMP PMID:8521822
- Isx (intestine specific homeobox): enables, IMP (has input Isx) PMID:25701869; IMP (has input Bco1) PMID:25701869
- Smad5 (SMAD family member 5): enables, IC; IDA (has input Pdgfa) PMID:22964636
- Sox30 (SRY (sex determining region Y)-box 30): enables, IMP PMID:29739711
- Irx3 (Iroquois related homeobox 3): enables, IDA (occurs in His-Purkinje system; has input Gja1; part of regulation of gap junction assembly) PMID:21825130
- Hey1 (hairy/enhancer-of-split related with YRPW motif 1): enables, IDA PMID:16199874; IDA PMID:21259317; IEA; ISO
- Zfp13 (zinc finger protein 13): enables, IDA (has input NCBI_Gene:360463) PMID:20231359
- Ovol1 (ovo like zinc finger 1): enables, IDA (has input Ovol2) PMID:17049212; IDA PMID:17311813; IMP PMID:17311813
- Zfp90 (zinc finger protein 90): enables, IDA PMID:21284946
- Atf3 (activating transcription factor 3): enables, IDA PMID:16644691; IEA; ISO
- Msx1 (msh homeobox 1): enables, IDA PMID:8861098; IMP PMID:8861098
- Tcf21 (transcription factor 21): enables, IDA (has input Nr5a1) PMID:11287187; IEA; ISO
- Bcl6b (B cell CLL/lymphoma 6, member B): enables, IDA PMID:9632807; IBA
- Zfp281 (zinc finger protein 281): enables, IMP PMID:21915945; IMP PMID:22988117; IEA; ISO
- Foxk2 (forkhead box K2): enables, IDA PMID:25402684
- Zc3h8 (zinc finger CCCH type containing 8): enables, IDA PMID:12077251; IBA
- Bhlhe40 (basic helix-loop-helix family, member e40): enables, IDA PMID:15147242; IDA PMID:17487425; IDA PMID:19786558; IEA; 1 more
- Cc2d1a (coiled-coil and C2 domain containing 1A): enables, IDA (has input Htr1a) PMID:21155902; IEA
- Lef1 (lymphoid enhancer binding factor 1): enables, IMP (occurs in chondrocyte; has input Fzd1; has input Lrp5; has input Cul1; has input Wnt9a) PMID:30659184
- Bhlhe41 (basic helix-loop-helix family, member e41): enables, IDA PMID:12397359; IDA PMID:12657651; IDA PMID:15147242; IDA PMID:17487425; 2 more
- Klf17 (Kruppel-like transcription factor 17): enables, IDA PMID:19801974
- Hes3 (hes family bHLH transcription factor 3): enables, IDA PMID:10858455; IMP PMID:10858455; IEA
- Prrx1 (paired related homeobox 1): enables, IDA (has input Sp7) PMID:20683885
- Zbtb20 (zinc finger and BTB domain containing 20): enables, IDA PMID:18669658; IBA
- Nfatc2 (nuclear factor of activated T cells, cytoplasmic, calcineurin dependent 2): enables, IDA PMID:12453415
- Mypop (Myb-related transcription factor, partner of profilin): enables, IDA PMID:15615774; IMP PMID:15615774
- Mxi1 (MAX interactor 1, dimerization protein): contributes to, IEA; ISO
- Snai3 (snail family zinc finger 3): enables, IDA PMID:10606664
- Nkx6-2 (NK6 homeobox 2): enables, IDA PMID:8096811
- Bach2 (BTB and CNC homology, basic leucine zipper transcription factor 2): enables, IDA PMID:8887638; IEA
- Hinfp (histone H4 transcription factor): enables, IDA PMID:14752047
- Tfap2a (transcription factor AP-2, alpha): enables, IDA PMID:16449191; IDA (has input Dmd) PMID:19943855; ISS; ISO
- Tbx15 (T-box 15): enables, IDA PMID:17584735
- Nfe2l3 (nuclear factor, erythroid derived 2, like 3): enables, IDA PMID:15385560; IMP PMID:15385560
- Hes6 (hairy and enhancer of split 6): enables, IDA PMID:11959828; IEA
- Hdac5 (histone deacetylase 5): enables, IMP PMID:20181743
- Nr2f6 (nuclear receptor subfamily 2, group F, member 6): enables, IDA PMID:12690040
- Purb (purine rich element binding protein B): enables, IDA PMID:15282343; IMP PMID:27064749; IDA PMID:33743134; ISO; 1 more
- Kcnip3 (Kv channel interacting protein 3, calsenilin): enables, IDA PMID:11792319; IMP PMID:11792319; IBA; IEA; 1 more
- Prop1 (paired like homeodomain factor 1): enables, IDA PMID:16678101
- Vax2 (ventral anterior homeobox 2): enables, IDA PMID:15905411
- Hey2 (hairy/enhancer-of-split related with YRPW motif 2): enables, IDA PMID:16199874; IDA PMID:18239137; IEA; ISO
- Nr1d2 (nuclear receptor subfamily 1, group D, member 2): enables, IDA (has input NCBI_Gene:24177) PMID:11058961
- Hesx1 (homeobox gene expressed in ES cells): enables, IDA PMID:17445765; IBA; IEA; ISO
- Samd7 (sterile alpha motif domain containing 7): enables, IMP PMID:28900001; IMP PMID:33603070
- Zfp668 (zinc finger protein 668): enables, IDA PMID:15539151
- Zbtb46 (zinc finger and BTB domain containing 46): enables, IDA PMID:22851594; IBA
- Snai2 (snail family zinc finger 2): enables, IGI with Trp53 (has input Bbc3) PMID:16286009; IDA (occurs in endothelial cell; has input Cdh5) PMID:18663143; IEA; ISO
- Klf12 (Kruppel-like transcription factor 12): enables, IDA PMID:9858544; IEA; ISO
- Ascl2 (achaete-scute family bHLH transcription factor 2): enables, IGI with Tcf4, Tcf12 PMID:10611232; IMP (has input Ccr7; has input UniProtKB:Q62170) PMID:24463518; IEA; ISO
- Tcf7 (transcription factor 7, T cell specific): enables, IMP (has input Tert; occurs in embryonic stem cell; occurs in nucleus) PMID:22723415
- Samd11 (sterile alpha motif domain containing 11): enables, IMP PMID:33603070
- Tbx18 (T-box18): enables, IDA PMID:17584735
- Bcl6 (B cell leukemia/lymphoma 6): enables, IDA PMID:12097386; IDA (has input Adar) PMID:23209284; IBA; IEA; 1 more
- Zbed6 (zinc finger, BED type containing 6): enables, IDA PMID:20016685
- Hmx1 (H6 homeobox 1): enables, IMP PMID:10206974
- Helt (helt bHLH transcription factor): enables, IDA PMID:14764602; IEA
- Glis3 (GLIS family zinc finger 3): enables, IDA PMID:14500813; IDA PMID:19264802; IMP PMID:19264802; IEA
- Max (Max protein): contributes to, IEA; ISO | enables, ISS; ISO
- Pax4 (paired box 4): enables, IDA PMID:10567552; IDA PMID:10891400; IDA PMID:15930104; ISO
- Ylpm1 (YLP motif containing 1): enables, IDA (has input Tert) PMID:15511642
- Foxp2 (forkhead box P2): enables, IMP PMID:14701752; IBA; IEA
- Hes5 (hes family bHLH transcription factor 5): enables, IDA PMID:21259317; IEA
- Nr2e1 (nuclear receptor subfamily 2, group E, member 1): enables, IMP PMID:10706625; IDA (has input Aqp4) PMID:14702088; IDA (has input Gfap) PMID:14702088; IDA (has input S100b) PMID:14702088
- Ferd3l (Fer3 like bHLH transcription factor): enables, IDA PMID:12217327
- Foxq1 (forkhead box Q1): enables, IDA PMID:10896677
- Vax1 (ventral anterior homeobox 1): enables, IDA PMID:15905411
- Hes2 (hes family bHLH transcription factor 2): enables, ISO; IEA
- Spi1 (Spi-1 proto-oncogene): enables, IDA PMID:16002702
- Myef2 (myelin basic protein expression factor 2, repressor): enables, IDA PMID:7539003
- Ascl3 (achaete-scute family bHLH transcription factor 3): enables, IDA PMID:11784080; IEA
- Etv3 (ets variant 3): enables, IDA PMID:12007404
- Hoxa2 (homeobox A2): enables, IDA PMID:15634706
- Yy1 (YY1 transcription factor): enables, IDA PMID:20843790; IDA (occurs in macrophage; has input RNAcentral:URS0000723DBB_10090) PMID:24675724; IEA
- Sox6 (SRY (sex determining region Y)-box 6): enables, IMP (has input Hbb-y) PMID:16462943
- Klf16 (Kruppel-like transcription factor 16): enables, IDA PMID:11390978
- Zfp92 (zinc finger protein 92): enables, IDA PMID:37155670; IEA

Genes annotated directly: enables, IEA; ISO (65):
- Gtf2ird1 (general transcription factor II I repeat domain-containing 1)
- Deaf1 (DEAF1, transcription factor)
- Zfp558 (zinc finger protein 558)
- Mnt (max binding protein)
- Skil (SKI-like proto-oncogene)
- Hoxd9 (homeobox D9)
- Gzf1 (GDNF-inducible zinc finger protein 1)
- Zfp148 (zinc finger protein 148)
- Tbx2 (T-box 2)
- Nkx6-3 (NK6 homeobox 3)
- Prdm5 (PR domain containing 5)
- Dach1 (dachshund family transcription factor 1)
- Otp (orthopedia homeobox)
- Zbtb8a (zinc finger and BTB domain containing 8a)
- Batf3 (basic leucine zipper transcription factor, ATF-like 3)
- Nr2f2 (nuclear receptor subfamily 2, group F, member 2)
- Thap1 (THAP domain containing, apoptosis associated protein 1)
- Ikzf5 (IKAROS family zinc finger 5)
- Hoxb13 (homeobox B13)
- Etv6 (ets variant 6)
- Mafk (Maf bZIP transcription factor K)
- Satb1 (special AT-rich sequence binding protein 1)
- Irx2 (Iroquois homeobox 2)
- Zfp750 (zinc finger protein 750)
- Nacc2 (nucleus accumbens associated 2, BEN and BTB (POZ) domain containing)
- Elk3 (ETS transcription factor ELK3)
- Nfx1 (nuclear transcription factor, X-box binding 1)
- Prdm1 (PR domain containing 1, with ZNF domain)
- Nfil3 (nuclear factor, interleukin 3, regulated)
- Zfp263 (zinc finger protein 263)
- Ets2 (Ets proto-oncogene 2, transcription factor)
- Zfp219 (zinc finger protein 219)
- Vsx2 (visual system homeobox 2)
- Dlx4 (distal-less homeobox 4)
- En1 (engrailed 1)
- Tbx21 (T-box 21)
- Irf8 (interferon regulatory factor 8)
- Srebf2 (sterol regulatory element binding factor 2)
- Ctcf (CCCTC-binding factor)
- Klf8 (Kruppel-like transcription factor 8)
- Neurog3 (neurogenin 3)
- Hsf1 (heat shock factor 1)
- Zfp523 (zinc finger protein 523)
- Tfap2c (transcription factor AP-2, gamma)
- E4f1 (E4F transcription factor 1)
- Scrt1 (scratch family zinc finger 1)
- E2f8 (E2F transcription factor 8)
- Mzf1 (myeloid zinc finger 1)
- Thap11 (THAP domain containing 11)
- Trp53 (transformation related protein 53)
- Zbtb4 (zinc finger and BTB domain containing 4)
- Nr3c1 (nuclear receptor subfamily 3, group C, member 1)
- Foxk1 (forkhead box K1)
- Cdx2 (caudal type homeobox 2)
- Prdm2 (PR domain containing 2, with ZNF domain)
- Prox1 (prospero homeobox 1)
- Tbx3 (T-box 3)
- Nr1d1 (nuclear receptor subfamily 1, group D, member 1)
- Hand1 (heart and neural crest derivatives expressed 1)
- Ascl1 (achaete-scute family bHLH transcription factor 1)
- Zfp692 (zinc finger protein 692)
- Zfp536 (zinc finger protein 536)
- Crem (cAMP responsive element modulator)
- Jun (Jun proto-oncogene, AP-1 transcription factor subunit)
- Irx1 (Iroquois homeobox 1)

Genes annotated directly: enables, ISO (46):
- Foxd3 (forkhead box D3)
- Nfe2l1 (nuclear factor, erythroid derived 2,-like 1)
- Zbtb21 (zinc finger and BTB domain containing 21)
- Myc (Myc proto-oncogene, bHLH transcription factor)
- Gli3 (GLI-Kruppel family member GLI3)
- Tcf7l2 (transcription factor 7 like 2, T cell specific, HMG box)
- Zeb2 (zinc finger E-box binding homeobox 2)
- Sp2 (Sp2 transcription factor)
- Trps1 (transcriptional repressor GATA binding 1)
- Hbp1 (high mobility group box transcription factor 1)
- Zfhx3 (zinc finger homeobox 3)
- Zfp382 (zinc finger protein 382)
- Pou3f1 (POU domain, class 3, transcription factor 1)
- Pou6f1 (POU domain, class 6, transcription factor 1)
- Pitx2 (paired-like homeodomain transcription factor 2)
- Rorc (RAR-related orphan receptor gamma)
- Zfp512b (zinc finger protein 512B)
- Zbtb16 (zinc finger and BTB domain containing 16)
- Zfp239 (zinc finger protein 239)
- Zfp729a (zinc finger protein 729a)
- Zfp202 (zinc finger protein 202)
- Esx1 (extraembryonic, spermatogenesis, homeobox 1)
- Eno1 (enolase 1, alpha non-neuron)
- Zfp273 (zinc finger protein 273)
- Zkscan3 (zinc finger with KRAB and SCAN domains 3)
- Mlx (MAX-like protein X)
- Mnx1 (motor neuron and pancreas homeobox 1)
- Zfp708 (zinc finger protein 708)
- Creb3l1 (cAMP responsive element binding protein 3-like 1)
- Zfp9 (zinc finger protein 9)
- Bcl11a (BCL11 transcription factor A)
- Zfp217 (zinc finger protein 217)
- Gfi1 (growth factor independent 1 transcription repressor)
- Nfatc3 (nuclear factor of activated T cells, cytoplasmic, calcineurin dependent 3)
- Mxd1 (MAX dimerization protein 1)
- Atf7 (activating transcription factor 7)
- Zfp738 (zinc finger protein 738)
- Hdgf (heparin binding growth factor)
- Prdm16 (PR domain containing 16)
- Nr2f1 (nuclear receptor subfamily 2, group F, member 1)
- Pou5f1 (POU domain, class 5, transcription factor 1)
- Tcf3 (transcription factor 3)
- Lrrfip1 (leucine rich repeat (in FLII) interacting protein 1)
- Tcfl5 (transcription factor-like 5 (basic helix-loop-helix))
- Hic1 (hypermethylated in cancer 1)
- Zbtb2 (zinc finger and BTB domain containing 2)

Genes annotated directly: enables, IC (8):
Eomes, Foxg1, Prdm14, Satb2, Shox2, Stat6, Tbx6, Tfcp2l1

Genes annotated directly: enables, IBA; IEA; ISO (4):
Ppara, Insm1, Zbtb5, Tgif1

Genes annotated directly: enables, IBA; ISO (4):
- Zfp746 (zinc finger protein 746)
- Zgpat (zinc finger, CCCH-type with G patch domain)
- Aebp1 (AE binding protein 1)
- Zbtb10 (zinc finger and BTB domain containing 10)

Genes annotated directly: enables, IEA (4):
- Ascl4 (achaete-scute family bHLH transcription factor 4)
- Ski (ski proto-oncogene)
- Tfec (transcription factor EC)
- Zfp112 (zinc finger protein 112)

Genes annotated directly: enables, ISS; IEA; ISO (4):
Gata3, Zfp354c, Zfp652, Zfp800

Genes annotated directly: enables, IBA (29):
- Zbtb34 (zinc finger and BTB domain containing 34)
- Zbtb6 (zinc finger and BTB domain containing 6)
- Gm17067 (predicted gene 17067)
- Zc3h6 (zinc finger CCCH type containing 6)
- Zfp1006 (zinc finger protein 1006)
- Zbtb25 (zinc finger and BTB domain containing 25)
- Tgif2 (TGFB-induced factor homeobox 2)
- Zbtb35 (zinc finger and BTB domain containing 35)
- Zbtb24 (zinc finger and BTB domain containing 24)
- Zbtb1 (zinc finger and BTB domain containing 1)
- Zbtb45 (zinc finger and BTB domain containing 45)
- Zfp978 (zinc finger protein 978)
- Foxp3 (forkhead box P3)
- Zbtb49 (zinc finger and BTB domain containing 49)
- Insm2 (insulinoma-associated 2)
- Patz1 (POZ (BTB) and AT hook containing zinc finger 1)
- Zbtb33 (zinc finger and BTB domain containing 33)
- Zfp658 (zinc finger protein 658)
- Zfp3 (zinc finger protein 3)
- Zbtb32 (zinc finger and BTB domain containing 32)
- Gm21411 (predicted gene, 21411)
- Zbtb12 (zinc finger and BTB domain containing 12)
- Zc3h4 (zinc finger CCCH-type containing 4)
- Pparg (peroxisome proliferator activated receptor gamma)
- 5730507C01Rik (RIKEN cDNA 5730507C01 gene)
- Zfp993 (zinc finger protein 993)
- Zfp688 (zinc finger protein 688)
- Mynn (myoneurin)
- Zfp57 (zinc finger protein 57)

Complexes and other annotated entities (1):
- bZIP transcription factor complex, Cebpb-Ddit3: enables, ISS
